DNA damage sensor activity
Bos taurus, Gene Ontology annotations

A molecule that recognises toxic DNA structures, for example, double-strand breaks or collapsed replication forks, and initiates a signaling response.

Identifier: GO:0140612
Synonyms: DNA damage sensing activity
Parent terms: is a molecular sensor activity
Child terms with annotated genes: ATP-dependent DNA damage sensor activity (17)
Aspect: molecular function
Evidence codes: IBA biological aspect of ancestor; IEA electronic annotation

Genes annotated directly (3):
- XPC (XPC complex subunit, DNA damage recognition and repair factor): enables, IEA
- AUNIP (aurora kinase A and ninein interacting protein): enables, IBA
- SIRT6 (sirtuin 6): enables, IEA

Further genes annotated to more specific terms (17):
DMC1 ERCC6 MLH1 MLH3 MSH2 MSH3 MSH4 MSH5 MSH6 PMS1 PMS2 RAD51 RAD51B RAD51C RAD51D XRCC2 XRCC3
